Phlpp1
Mus musculus, miEAA, miRTarBase mature

microRNAs (2):
- mmu-miR-219a-5p
- mmu-miR-17-5p
